GO term: DNA topoisomerase type I (single strand cut, ATP-independent) activity
Species: Candida albicans SC5314
Database: Gene Ontology annotations
Description: Catalysis of a DNA topological transformation by transiently cleaving one DNA strand at a time to allow passage of another strand; changes the linking number by +1 per catalytic cycle.
Identifier: GO:0003917
Synonyms: type I DNA topoisomerase activity; type I topoisomerase activity
Parent terms: is a DNA topoisomerase activity
Aspect: molecular function
Evidence codes: IBA biological aspect of ancestor; IGI genetic interaction; IMP mutant phenotype; ISS sequence or structural similarity

Genes annotated directly (2):
- CAALFM_C304740CA (DNA topoisomerase 3): enables, IBA
- TOP1 (DNA topoisomerase 1): enables, IGI with SGD:S000005366 PMID:9026437; IMP PMID:9043115; ISS PMID:9026437; ISS PMID:9043115; 1 more
